# Ganglioside GD1a (d18:0/14:0)

Organism: Homo sapiens
Source: Harmonizome dataset HMDB Metabolites of Enzymes
Set type: metabolite
Association: protein-metabolite associations by manual literature curation
Measurement: association by literature curation

Genes (39):
- B3GALT5 (beta-1,3-galactosyltransferase 5)
- B3GNT5 (UDP-GlcNAc:betaGal beta-1,3-N-acetylglucosaminyltransferase 5)
- CD1A (CD1a molecule)
- CD1B (CD1b molecule)
- CD1C (CD1c molecule)
- CD1D (CD1d molecule)
- CD1E (CD1e molecule)
- CPTP (ceramide-1-phosphate transfer protein)
- GBA2 (glucosylceramidase beta 2)
- GBGT1 (globoside alpha-1,3-N-acetylgalactosaminyltransferase 1 (FORS blood group))
- GLTP (glycolipid transfer protein)
- GLTPD2 (glycolipid transfer protein domain containing 2)
- GM2A (ganglioside GM2 activator)
- GPAA1 (glycosylphosphatidylinositol anchor attachment 1)
- LBP (lipopolysaccharide binding protein)
- NPC2 (NPC intracellular cholesterol transporter 2)
- PIGA (phosphatidylinositol glycan anchor biosynthesis class A)
- PIGB (phosphatidylinositol glycan anchor biosynthesis class B)
- PIGC (phosphatidylinositol glycan anchor biosynthesis class C)
- PIGF (phosphatidylinositol glycan anchor biosynthesis class F)
- PIGG (phosphatidylinositol glycan anchor biosynthesis class G (EMM blood group))
- PIGH (phosphatidylinositol glycan anchor biosynthesis class H)
- PIGK (phosphatidylinositol glycan anchor biosynthesis class K)
- PIGL (phosphatidylinositol glycan anchor biosynthesis class L)
- PIGM (phosphatidylinositol glycan anchor biosynthesis class M)
- PIGN (phosphatidylinositol glycan anchor biosynthesis class N)
- PIGO (phosphatidylinositol glycan anchor biosynthesis class O)
- PIGP (phosphatidylinositol glycan anchor biosynthesis class P)
- PIGQ (phosphatidylinositol glycan anchor biosynthesis class Q)
- PIGS (phosphatidylinositol glycan anchor biosynthesis class S)
- PIGT (phosphatidylinositol glycan anchor biosynthesis class T)
- PIGU (phosphatidylinositol glycan anchor biosynthesis class U)
- PIGV (phosphatidylinositol glycan anchor biosynthesis class V)
- PIGW (phosphatidylinositol glycan anchor biosynthesis class W)
- PIGX (phosphatidylinositol glycan anchor biosynthesis class X)
- PIGY (phosphatidylinositol glycan anchor biosynthesis class Y)
- PIGZ (phosphatidylinositol glycan anchor biosynthesis class Z (Gwada blood group))
- PLEKHA8 (pleckstrin homology domain containing A8)
- PLEKHA8P1 (pleckstrin homology domain containing A8 pseudogene 1)

Link: http://www.hmdb.ca/metabolites/HMDB11778
